GO term: dopamine uptake
Species: Macaca mulatta
Database: Gene Ontology annotations
Description: The directed movement of dopamine into a cell.
Identifier: GO:0090494
Parent terms: is a catecholamine uptake
Child terms with annotated genes: dopamine uptake involved in synaptic transmission (1)
Aspect: biological process
Evidence codes: IBA biological aspect of ancestor; IEA electronic annotation

Genes annotated directly (2):
- SLC22A1 (solute carrier family 22 member 1): involved in, IBA; IEA
- SLC22A2 (solute carrier family 22 member 2): involved in, IEA; IBA

Genes annotated directly: involved in, IEA (4):
MAPK15, SLC22A3, SLC29A4, SLC6A3

Further genes annotated to more specific terms (1):
SLC6A2
